integrin activation
Homo sapiens, Harmonizome dataset GO Biological Process Annotations 2023

The aggregation, arrangement and bonding together of an integrin, a heterodimeric adhesion receptor formed by the non-covalent association of particular alpha and beta subunits, that lead to the increased affinity of the integrin for its extracellular ligands. (Gene Ontology, GO_0033622)

Link: http://amigo.geneontology.org/amigo/term/GO_0033622
Set type: biological process
Association: gene-biological process associations from curated gene annotations
Measurement: association by literature curation

Genes (9):
- COL16A1 (collagen type XVI alpha 1 chain)
- CX3CL1 (C-X3-C motif chemokine ligand 1)
- CXCL12 (C-X-C motif chemokine ligand 12)
- FERMT2 (FERM domain containing kindlin 2)
- FERMT3 (FERM domain containing kindlin 3)
- FN1 (fibronectin 1)
- ITGB1BP1 (integrin subunit beta 1 binding protein 1)
- KRIT1 (KRIT1 ankyrin repeat containing)
- MZB1 (marginal zone B and B1 cell specific protein)
